Organism: Mus musculus
Source: miEAA, GO Annotations indirect mature

microRNAs (41):
- mmu-miR-675-3p
- mmu-miR-669j
- mmu-miR-7b-5p
- mmu-miR-467f
- mmu-miR-466i-5p
- mmu-miR-362-3p
- mmu-miR-26a-5p
- mmu-miR-19b-3p
- mmu-miR-3473c
- mmu-miR-669i
- mmu-miR-466k
- mmu-miR-301b-3p
- mmu-miR-448-3p
- mmu-miR-324-3p
- mmu-miR-340-5p
- mmu-miR-181a-5p
- mmu-miR-669c-3p
- mmu-miR-3065-5p
- mmu-miR-495-3p
- mmu-miR-669k-3p
- mmu-miR-669h-3p
- mmu-miR-329-3p
- mmu-miR-466d-5p
- mmu-miR-124-3p
- mmu-miR-758-3p
- mmu-miR-335-3p
- mmu-miR-194-5p
- mmu-miR-511-3p
- mmu-miR-34b-5p
- mmu-miR-742-3p
- mmu-miR-669b-5p
- mmu-miR-1192
- mmu-miR-3076-5p
- mmu-miR-466f-3p
- mmu-miR-223-3p
- mmu-miR-9-5p
- mmu-miR-493-3p
- mmu-miR-146a-5p
- mmu-let-7b-5p
- mmu-miR-466q
- mmu-miR-466l-5p

microRNA set: Wnt signaling pathway, planar cell polarity pathway (GO:0060071)
